Organism: Homo sapiens
Source: Enrichr library Rare Diseases GeneRIF ARCHS4 Predictions
Set type: genes associated with a disease
Resource: https://www.ncbi.nlm.nih.gov/gene/about-generif

Genes (200):
PTPN21, GPC1, LAMA4, CD248, PLOD1, IGFBP7, FSTL1, PCDHGA12, NID1, KDELR3, LRP1, COL6A3, ZNF469, STC2, RECK, PAMR1, PRRX2, KANK2, EFEMP2, DSEL, FAM180A, CCBE1, BMP1, ITGBL1, PTGIS,
COL5A2, SPARC, DLC1, PRSS12, HEG1, GALNT5, RPS6KA2, LARP6, MYLK, IGFBP6, ADAM33, PTGFR, KIRREL1, POSTN, LMO7, WNT5B, VASN, ADAMTSL1, DAB2, SPOCK1, SSC5D, NEK7, SLC2A10, PCOLCE, FKBP10,
SEPTIN11, TIMP2, COL3A1, COL12A1, LAYN, P3H3, AFAP1, CEMIP, ADAMTS12, PXDC1, DDR2, CAVIN1, ANTXR1, CALHM5, COPZ2, KCNK2, PLPP3, OSMR, CALD1, FHL2, NTN4, VEGFC, COLEC12, TRAM2, MXRA7,
LAMB1, MMP2, FBLN5, ARSJ, GNG12, JCAD, RAI14, TPM2, IGFBP3, IGFBP4, CLIC4, RCN3, ALDH1L2, TNFRSF11B, COL1A1, B3GNT9, MYOF, SLIT3, CLMP, VGLL3, P3H1, PKD2, DKK3, COL5A1, TMEM47,
FERMT2, NGF, GPR176, LOX, SERPINH1, DCN, TEAD1, FKBP9, NID2, ELN, FBLN1, CALU, LAMB2, CTHRC1, MRGPRF, TWIST2, C1R, TGFB1I1, CDH13, FGF5, ISLR, THBS2, TWSG1, SYDE1, THBS1,
QSOX1, ADAMTS1, SH3BP4, EXT1, LPAR1, PCDHGB5, LOXL2, EPS8, MSRB3, FAT4, PARVA, GPX8, CYBRD1, CDH11, LAMC1, ABI3BP, MXRA5, SH3PXD2A, FBLN2, TAGLN, THY1, COL6A2, PXDN, WNT5A, CREB3L1,
ITGB1, EMILIN1, GREM1, COL8A1, CCN1, COL6A1, SOCS5, CRIM1, PDGFRB, COL1A2, FGF2, PLOD2, MRC2, PDGFRA, CKAP4, LAMA2, PODN, ITGA11, EVC, CLDN11, LOXL1, PRRX1, GAS6, ADGRA2, TMEM119,
NT5E, BDNF, COL16A1, NFATC4, SVEP1, ATP2B4, CCN2, LTBP1, CTIF, MARCHF4, MYL9, SEC24D, RAB23, PSG5, EHD2, CCDC80, FN1, FRMD6, ADAMTS2, MXRA8, SCARF2, MFAP5, SULF1, LTBP2, FAM114A1

Gene list: Acromesomelic dysplasia
